# Abnormal Corpus Luteum Morphology MP:0002679

Organism: Mus musculus
Source: Enrichr library MGI Mammalian Phenotype Level 4 2024
Set type: genes associated with a phenotype
Resource: http://www.informatics.jax.org/

Genes (18):
Cdk4 Cdkn1b Cga Efna5 Fzd4 Gabrb1 Galt Gja4 Hpgd Hsd17b1 Irs2 Magel2 Nr1h3 Nr2c2 Nupr1 Ptgs1 Ptgs2 Ybx2
